sexual macrocyst formation
Dictyostelium discoideum, Gene Ontology annotations

The fusion of haploid amoebae cells with matching mating types to form a larger cell, which ingests additional amoebae and forms a cellulose wall. The resulting macrocyst undergoes recombination and meiosis followed by release of haploid amoebae. An example of this process can be found in Dictyostelium discoideum.

Identifier: GO:0140084
Parent terms: is a reproductive process in single-celled organism
Aspect: biological process
Evidence codes: IEP expression pattern; IGI genetic interaction

Genes annotated directly (5):
- DDB_G0276069 (hypothetical protein): involved in, IGI with DDB_G0289165 PMID:27189178
- DDB_G0281923 (hypothetical protein): involved in, IGI with DDB_G0289165 PMID:27189178
- DDB_G0293762 (carbohydrate-binding domain-containing protein): acts upstream of or within, IEP PMID:15817229
- GP138A (cell surface glycoprotein gp138): acts upstream of or within, IGI with GP138B PMID:8308061
- GP138B (cell surface glycoprotein gp138): acts upstream of or within, IGI with GP138A PMID:8308061
